# meiotic spindle assembly checkpoint signaling

Organism: Canis lupus familiaris
Source: Gene Ontology annotations
Aspect: biological process
Evidence codes: IEA electronic annotation

A signal transduction process that contributes to a meiotic spindle assembly checkpoint, that delays the metaphase/anaphase transition of a meiotic cell cycle until the spindle is correctly assembled and chromosomes are attached to the spindle.

Genes annotated directly (1):
- TTK (TTK protein kinase): involved in, IEA

Identifier: GO:0033316
Synonyms: meiotic spindle assembly checkpoint; signal transduction involved in meiotic spindle assembly checkpoint
Parent terms: is a meiotic spindle checkpoint signaling; is a spindle assembly checkpoint signaling
